TG(20:5(5Z,8Z,11Z,14Z,17Z)/22:0/22:5(7Z,10Z,13Z,16Z,19Z))
Homo sapiens, Harmonizome dataset HMDB Metabolites of Enzymes

Link: http://www.hmdb.ca/metabolites/HMDB55706
Set type: metabolite
Association: protein-metabolite associations by manual literature curation
Measurement: association by literature curation

Genes (34):
- APOA1 (apolipoprotein A1)
- APOA4 (apolipoprotein A4)
- APOA5 (apolipoprotein A5)
- APOB (apolipoprotein B)
- APOC3 (apolipoprotein C3)
- APOE (apolipoprotein E)
- CD36 (CD36 molecule (CD36 blood group))
- CEL (carboxyl ester lipase)
- CES1 (carboxylesterase 1)
- CETP (cholesteryl ester transfer protein)
- CPT1A (carnitine palmitoyltransferase 1A)
- CPT1B (carnitine palmitoyltransferase 1B)
- CPT2 (carnitine palmitoyltransferase 2)
- DGAT1 (diacylglycerol O-acyltransferase 1)
- DGAT2 (diacylglycerol O-acyltransferase 2)
- LIPA (lipase A, lysosomal acid type)
- LIPC (lipase C, hepatic type)
- LIPE (lipase E, hormone sensitive type)
- LIPF (lipase F, gastric type)
- LIPG (lipase G, endothelial type)
- LPL (lipoprotein lipase)
- MGLL (monoglyceride lipase)
- MOGAT1 (monoacylglycerol O-acyltransferase 1)
- MOGAT2 (monoacylglycerol O-acyltransferase 2)
- MOGAT3 (monoacylglycerol O-acyltransferase 3)
- MTTP (microsomal triglyceride transfer protein)
- P4HB (prolyl 4-hydroxylase subunit beta)
- PLB1 (phospholipase B1)
- PNLIP (pancreatic lipase)
- PNLIPRP1 (pancreatic lipase related protein 1)
- PNLIPRP2 (pancreatic lipase related protein 2 (gene/pseudogene))
- PNPLA3 (patatin like domain 3, 1-acylglycerol-3-phosphate O-acyltransferase)
- PNPLA4 (patatin like domain 4, phospholipase and triacylglycerol lipase)
- SLC27A1 (solute carrier family 27 member 1)
